HOXC11 (homeobox C11)
Homo sapiens, ChEA3, Enrichr query co-occurrence library

Content: the 300 genes that most often appear with the factor in gene lists submitted for enrichment analysis

Co-occurring genes (295):
HOXC10, HOXC13, HOXC8, HOXC6, HOXC9, HOXC4, PITX1, HOTAIR, HOXD11, HOXA11, HOXD10, HOXA10, HOXC12, HOXD13, HOXB6, HOXB7, ONECUT2, NR2F2, HOXB8, HOXA13, HOXB5, HOXB3, TFAP2A, HOXA9, HOXC5,
HOXB2, DLX2, MECOM, HMGA2, GATA4, EN1, HOXB9, BCL11B, HOXD8, FOXC1, GATA3, DLX1, PAX9, HOXD9, BHLHE40, FOXC2, HOXA7, SIM2, HOXA5, NCOA3, PAX7, EMX2, PXDN, AURKB, RUNX1,
PITX2, IRX3, TBX2, HOXB13, ALX4, TBX3, EGR3, LHX2, TBX15, MNX1, GATA2, OSER1, WNT5A, EGR1, IGF2BP1, PRDM16, CDX2, ZIC2, ID3, ZIC1, FOXD1, MEIS2, SOX9, BARX1, PTP4A3,
HOXB4, IGFBP5, LEF1, SLC6A2, CYP1B1, NFIB, EN2, THBS1, LHX9, GBX2, FGFR2, MSX2, HOXA3, COL2A1, FBN2, NFATC1, IRX5, MYCN, SOX2, CCN1, DLX5, KIF26B, GATD3, DKK1, FOXF1,
PAX3, BCL11A, CADM1, MYC, FOXA1, LMX1B, ZBTB16, TBX1, FGFR1, EFNA2, PAX6, GDF15, MLF2, ESR1, PAX2, HHAT, MAFB, HOOK1, KLF4, SIX1, TFAP2C, PRRX1, TGFB2, LPAR1, FOXD3,
HOOK2, TBX18, FOS, GATA6, NR4A2, CCND1, WT1, CCND2, FOXQ1, SIX2, MSX1, EBF1, NR5A1, FGFR3, MAF, SOX4, NPRL3, HOXA2, ALX1, POU4F1, SHOX2, HOXA4, CXCL12, DLX3, FOXF2,
TLX1, PPARG, TWIST1, GSC, KRT7, MRTFA, COL1A1, COL5A1, ZFHX3, EBF2, GPRC5A, GAD1, ADAM12, HAND2, FLI1, ETV4, NPNT, CAMK2N1, TBX5, CDKN1A, LOXL2, MYB, SFRP1, SOX11, HOXD12,
CXCL10, CDKN2A, MEIS1, TBX4, CELSR1, RARA, ETV1, BARX2, DPYSL2, SOCS2, RUNX2, AFF3, FOXL1, EGFR, FST, MMP9, EFNA3, HIC1, EPAS1, BMP7, PHLDA1, BCL3, DDR2, CRABP2, NFIA,
HOXA6, NFIX, ESRRG, PRDM1, TLX3, CACNA1A, FSCN1, EOMES, TGFBI, PCDHGA5, FOXD2, RUNX3, IGFBP3, SATB2, JUN, IRX2, SATB1, DUSP5, PLPPR3, GFI1, PROX1, BDNF, TINAGL1, INHBA, LTBP1,
SLC7A5, NXPH4, SP8, SMAD7, COL11A1, CASZ1, DLX6, DLEC1, BCL6, TCF7L2, ITM2C, CHD6, CPA4, RUNX1T1, PDGFRA, ASCL2, CDH15, RORA, OTX2, VAX1, LRIG1, TNS3, FN1, FOXA2, EVX1,
JUNB, HOXA1, VAX2, HMX2, HAND1, FANCA, BCL2, EFNA1, PTPRU, ALDH1A2, FOXL2, GFRA1, NPPC, ID1, RET, TSHZ3, THBS2, TWIST2, SALL1, NRN1, ISL1, EPHA4, RHOB, OTX1, SLC16A3,
GREM1, VSIG2, SORCS2, CYP26B1, FOXP1, PRSS23, PKNOX2, STC2, LHX1, GDNF, SMIM29, POU3F2, POU3F1, FOSL2, COL12A1, ISL2, ID4, VCAN, EPHB3, VGF
